Organism: Drosophila melanogaster
Source: FlyEnrichr library GO Biological Process GeneRIF
Set type: genes linked to the term through PubMed papers that mention both

Genes (15):
Acam Arc1 Atg5 Atg7 chinmo EcR Esyt2 G9a Gug mir-34 Nlg4 Obp69a tkv mTor trr

Set: regulation of synaptic plasticity (GO:0048167)
